GO term: positive regulation of protein polyubiquitination
Species: Rattus norvegicus
Database: Gene Ontology annotations
Description: Any process that activates or increases the frequency, rate or extent of protein polyubiquitination.
Identifier: GO:1902916
Synonyms: positive regulation of protein polyubiquitinylation; positive regulation of protein polyubiquitylation; up regulation of protein polyubiquitination; up regulation of protein polyubiquitinylation; up regulation of protein polyubiquitylation; up-regulation of protein polyubiquitination
Parent terms: is a positive regulation of protein ubiquitination; is a regulation of protein polyubiquitination
Regulates: positively regulates protein polyubiquitination
Child terms with annotated genes: positive regulation of protein K63-linked ubiquitination (11); positive regulation of protein K48-linked ubiquitination (4); positive regulation of protein linear polyubiquitination (2)
Aspect: biological process
Evidence codes: IDA direct assay; IEA electronic annotation; ISO sequence orthology; ISS sequence or structural similarity

Genes annotated directly (9):
- Birc2 (baculoviral IAP repeat-containing 2): acts upstream of or within, ISO | involved in, IEA
- Birc3 (baculoviral IAP repeat-containing 3): acts upstream of or within, ISO | involved in, IEA
- Fbxo4 (F-box protein 4): acts upstream of or within, ISO
- Hamp (hepcidin antimicrobial peptide): involved in, ISO
- Marchf7 (membrane associated ring-CH-type finger 7): involved in, ISS; ISO
- Rnf40 (ring finger protein 40): involved in, IDA PMID:12121982
- Skp2 (S-phase kinase associated protein 2): acts upstream of or within, ISO
- Spsb4 (splA/ryanodine receptor domain and SOCS box containing 4): involved in, ISO
- Ube2d1 (ubiquitin-conjugating enzyme E2D 1): acts upstream of or within, ISO

Further genes annotated to more specific terms (15):
Ube2v1, Ddx3x, Cul3, Ube2n, Gabarap, Ube2v1l1, Nmi, Ptpn22, Ripk2, Nod2, Ube2v2, Kctd10, Xiap, Ip6k2, Prkn
